# stress-activated protein kinase signaling cascade

Organism: Mus musculus
Source: Gene Ontology annotations
Aspect: biological process
Evidence codes: IDA direct assay; IEA electronic annotation; IMP mutant phenotype; ISO sequence orthology

The series of molecular signals in which a stress-activated protein kinase (SAPK) cascade relays a signal.

Genes annotated directly (10):
- Gfral (GDNF family receptor alpha like): acts upstream of or within, IDA PMID:16086688
- Usp25 (ubiquitin specific peptidase 25): involved in, IMP PMID:23042150
- Mapk14 (mitogen-activated protein kinase 14): involved in, ISO
- Rhoa (ras homolog family member A): involved in, ISO
- Mapk11 (mitogen-activated protein kinase 11): involved in, IEA; ISO
- Errfi1 (ERBB receptor feedback inhibitor 1): acts upstream of or within, ISO
- Map3k20 (mitogen-activated protein kinase kinase kinase 20): acts upstream of or within, ISO | involved in, IEA; ISO
- Map2k3 (mitogen-activated protein kinase kinase 3): acts upstream of or within, ISO | involved in, IEA; ISO
- Map2k6 (mitogen-activated protein kinase kinase 6): acts upstream of or within, ISO | involved in, IEA; ISO
- Kat7 (K(lysine) acetyltransferase 7): involved in, IEA; ISO

Further genes annotated to more specific terms (12):
Agt, Cd2ap, Cryab, Map2k7, Map3k13, Map3k5, Map3k7, Mapk1, Mapk13, Mapk3, Mapk8, Taok2

Identifier: GO:0031098
Synonyms: SAPK signaling pathway; SAPK signalling pathway; stress-activated protein kinase signaling pathway; stress-activated protein kinase signalling pathway
Parent terms: is a cellular response to stress; is a intracellular signal transduction
Child terms with annotated genes: stress-activated MAPK cascade (16)
